Organism: Homo sapiens
Source: Enrichr library DisGeNET
Set type: genes associated with a disease
Resource: https://www.disgenet.org

Genes (20):
NR4A3 PDPN GYPC ITIH4 ARFRP1 1-FEB CRISP1 AKR1B10 CCR5 TLR6 DDX41 TLR1 CXCL8 TLR2 SAFB IL4 MANF TPR HLA-A RERE

Gene list: Syphilis
